steroid hormone biosynthetic pathway
Rattus norvegicus, Rat Genome Database Pathway Ontology annotations

Those metabolic reactions involved in the synthesis of steroid hormones. All steroid hormones are derived from cholesterol. Steroid hormone metabolism is extremely complex and its molecular details are incompletely understood. De novo steroid biosynthesis is confined to very few tissues, primarily the adrenals, the gonads and the placenta.

Identifier: PW:0000040
Parent terms: is a steroid biosynthetic pathway; is a steroid hormone metabolic pathway
Child terms with annotated genes: C21-steroid hormone biosynthetic pathway (12); C19-steroid hormone biosynthetic pathway (14); C18-steroid hormone biosynthetic pathway (15)
Evidence codes: IEA electronic annotation; ISO sequence orthology; TAS traceable author statement

Genes annotated directly (10):
- Cyp19a1 (cytochrome P450, family 19, subfamily a, polypeptide 1): IEA from KEGG; ISO PMID:15583024
- Hsd3b1 (hydroxy-delta-5-steroid dehydrogenase, 3 beta- and steroid delta-isomerase 1): ISO from SMPDB; ISO PMID:15583024
- Cyp17a1 (cytochrome P450, family 17, subfamily a, polypeptide 1): IEA from KEGG; ISO from SMPDB; ISO PMID:18821018
- Cyp11a1 (cytochrome P450, family 11, subfamily a, polypeptide 1): IEA from KEGG; ISO from SMPDB; ISO PMID:18821018
- Star (steroidogenic acute regulatory protein): TAS PMID:18821018
- Fdxr (ferredoxin reductase): ISO PMID:18821018
- Fdx1 (ferredoxin 1): ISO PMID:18821018
- Akr1c1 (aldo-keto reductase family 1, member C1): ISO from SMPDB
- Hsd3b2 (hydroxy-delta-5-steroid dehydrogenase, 3 beta- and steroid delta-isomerase 2): IEA from KEGG; ISO from SMPDB; ISO PMID:15583024
- Por (cytochrome p450 oxidoreductase): ISO PMID:18821018

Genes annotated directly: IEA from KEGG (39):
Sts, Ugt1a8, Ugt1a2, Ugt1a6a, Cyp1a1, Comt, Hsd17b2, Hsd17b3, Cyp7a1, Ugt1a1, Ugt1a7c, Hsd17b8, Ugt1a3, Srd5a3, Hsd17b1, Ugt2a1, Ugt2b1, Sult2b1, Ugt1a9, Ugt1a5, Ugt2a3, Hsd17b7, Cyp3a2, Sult1e1, Ugt2b,
Ugt2b37, Cyp21a1, Cyp3a18, Cyp3a9, Hsd17b6, Srd5a2, Srd5a1, Cyp1b1, Sult2a2, Hsd3b5, Cyp3a23-3a1, Cyp7b1, Hsd17b12, Cyp11b1

Genes annotated directly: IEA from KEGG; ISO from SMPDB (5):
- Cyp11b2 (cytochrome P450, family 11, subfamily b, polypeptide 2)
- Hsd11b2 (hydroxysteroid 11-beta dehydrogenase 2)
- Akr1d1 (aldo-keto reductase family 1, member D1)
- Hsd11b1 (hydroxysteroid 11-beta dehydrogenase 1)
- Cyp11b3 (cytochrome P450, family 11, subfamily b, polypeptide 3)

Further genes annotated to more specific terms (1):
Sult2a1
